# hsa-miR-28-3p

Organism: Homo sapiens
Source: Harmonizome dataset MiRTarBase microRNA Targets
Set type: microRNA
Association: target gene-microRNA associations from low-throughput or high-throughput microRNA targeting studies
Measurement: association by data aggregation

Genes (9):
CYB5B, HIC2, INTS2, MT-CO3, RMP64, SFXN1, SNX1, VPS53, YDJC

Link: http://mirtarbase.mbc.nctu.edu.tw/php/detail.php?mirtid=MIRT038943
